# hexosyltransferase activity (GO:0016758)

Organism: Homo sapiens
Source: miEAA, GO Annotations indirect mature

microRNAs (1):
- hsa-miR-18a-5p
